Van Maldergem syndrome 1
Xenopus tropicalis, Alliance of Genome Resources disease annotations

A Van Maldergem syndrome that has material basis in homozygous mutation in the DCHS1 gene on chromosome 11p15.

Identifier: DOID:0080585
Synonyms: VMLDS1
Parent terms: is a Van Maldergem syndrome
Evidence codes: IEA electronic annotation

Associated genes (1):
- dchs1 (dachsous cadherin-related 1): implicated via orthology, IEA based on DCHS1 (Hsa)
